# o-Phthalaldehyde

Organism: Homo sapiens
Source: DSigDB
Evidence: PubChem bioassay activity

Targets (10):
- PPARG (peroxisome proliferator activated receptor gamma): Ratio Potency (uM) 11.1001 uM
- CYP19A1 (cytochrome P450 family 19 subfamily A member 1): Potency 8.6349 uM
- VDR (vitamin D receptor): Potency 19.9526 uM
- THRB (thyroid hormone receptor beta): Potency 39.8107 uM
- TDP1 (tyrosyl-DNA phosphodiesterase 1): Potency 9.4411 uM
- USP1 (ubiquitin specific peptidase 1): Potency 50.1187 uM
- POLK (DNA polymerase kappa): Potency 23.7781 uM
- AR (androgen receptor): Ratio Potency (uM) 2.6499 uM; Ratio Potency (uM) 5.35378 uM; Potency 8.6349 uM
- NR3C1 (nuclear receptor subfamily 3 group C member 1): Potency 6.1645 uM
- ESR1 (estrogen receptor 1): Potency 21.1317 uM; Potency 23.8911 uM; Ratio Potency (uM) 25.797 uM; Potency 30.6379 uM
